Organism: Homo sapiens
Source: Harmonizome dataset InterPro Predicted Protein Domain Annotations
Set type: protein domain
Association: protein-protein domain associations by sequence similarity to domain signatures
Measurement: association by computational motif search

Genes (11):
REXO2, PAN2, ERI2, ISG20, ERI1, ISG20L2, TREX2, REXO1, ERI3, AEN, REXO4

Gene set: Exonuclease
Link: https://www.ebi.ac.uk/interpro/entry/IPR006055
